Compound: Piclamilast
Species: Homo sapiens
Database: DSigDB
Evidence: text mining of abstracts

Genes named with it (3):
- PDE4A (phosphodiesterase 4A): PMID 22023548, 24042005, 21566211, 21566211, 24984230, 24984230
- OPTN (optineurin): PMID 23713554, 20675913, 20675913, 24237854, 22360706
- DDR2 (discoidin domain receptor tyrosine kinase 2): PMID 22023548, 24042005, 22176507, 23713554, 21949154, 20675913
